infection
Homo sapiens, Harmonizome dataset GeneRIF Biological Term Annotations

The state of being infected such as from the introduction of a foreign agent such as serum, vaccine, antigenic substance or organism. (Experimental Factor Ontology, EFO_0000544)

Set type: biological term
Association: gene-biological term associations from literature-supported statements describing functions of genes
Measurement: association by literature curation

Genes (1334):
A4GALT, A4GNT, AADAC, AADAT, ABCA1, ABCA4, ABCB1, ABCB11, ABCC1, ABCC2, ABCE1, ABL1, ABO, ACACA, ACE, ACE2, ACKR1, ACO1, ACP3, ACTA1, ACTB, ACTG1, ADAM10, ADAM17, ADAR,
ADD1, ADI1, ADIPOQ, ADM, ADORA2A, ADRB1, ADRB2, AFP, AGER, AHSG, AICDA, AIM2, AKT1, ALOX12, ALOX5, ALYREF, ANAPC4, ANAPC5, ANG, ANGPT1, ANGPT2, ANPEP, ANTXR1, ANXA1, AP3D1,
APCS, APEX1, APH1B, APOA1, APOB, APOBEC3A, APOBEC3B, APOBEC3C, APOBEC3F, APOBEC3G, APOBEC3H, APOC1, APOC3, APOE, APOH, APOL1, APOM, APP, AQP3, AREG, ARF6, ARID3A, ARL2BP, ARL8B, ASCC3,
ASS1, ATAD3A, ATF3, ATF4, ATF5, ATF6, ATG16L1, ATM, ATP2B4, ATP4A, ATR, ATRIP, ATRX, AZU1, B2M, B3GAT1, BACH2, BAD, BAG3, BAK1, BAMBI, BATF, BAX, BBC3, BCL2,
BCL2A1, BCL2L1, BCL2L11, BCL3, BDKRB2, BECN1, BIRC3, BIRC5, BLVRA, BMP2, BMP7, BPI, BPIFA1, BPIFB1, BSG, BST2, BTLA, BTN3A1, C1QBP, C1QC, C5, C5AR1, C7, C9, CACNA1C,
CADM1, CALCA, CALCOCO2, CAMK2G, CAMP, CARD8, CASP1, CASP10, CASP12, CASP3, CASP7, CASP8, CASP9, CAV1, CAV2, CBL, CCKBR, CCL11, CCL15, CCL17, CCL19, CCL2, CCL20, CCL21, CCL22,
CCL24, CCL26, CCL28, CCL3, CCL3L1, CCL4, CCL4L2, CCL5, CCL8, CCN1, CCN2, CCND1, CCNE1, CCNT1, CCR1, CCR2, CCR4, CCR5, CCR6, CCR7, CD14, CD163, CD1B, CD1C, CD1D,
CD2, CD200, CD200R1, CD207, CD209, CD24, CD244, CD27, CD274, CD28, CD300A, CD33, CD34, CD36, CD38, CD3G, CD4, CD40, CD40LG, CD44, CD46, CD5, CD55, CD59, CD63,
CD68, CD69, CD70, CD74, CD80, CD81, CD83, CD86, CD8A, CD93, CDA, CDC42, CDH1, CDH2, CDH5, CDK5, CDK9, CDKN1A, CDKN1B, CDKN2A, CDKN2B, CDX2, CEACAM1, CEACAM3, CEACAM5,
CEACAM6, CEBPB, CEL, CENPW, CETP, CFAP91, CFB, CFH, CFL1, CFLAR, CFTR, CGAS, CHD6, CHI3L1, CHIT1, CHRM2, CHUK, CIITA, CISH, CLDN1, CLDN6, CLDN7, CLDN9, CLEC4A, CLEC4M,
CLEC7A, CLEC9A, CMKLR1, CMKLR2, CNR1, CNR2, COL2A1, COX6C, CPSF6, CR1, CR2, CREB1, CREB3L1, CREBBP, CRHR2, CRKL, CRP, CSF1, CSF2, CSF3, CSK, CSTF2T, CTBP1, CTLA4, CTNNA1,
CTNNA3, CTNNB1, CTNND1, CTSB, CTSG, CTSK, CTSL, CTTN, CX3CL1, CX3CR1, CXADR, CXCL10, CXCL11, CXCL12, CXCL13, CXCL14, CXCL16, CXCL5, CXCL8, CXCL9, CXCR1, CXCR3, CXCR4, CXCR5, CYBA,
CYBB, CYLD, CYP1B1, CYP27B1, CYP2B6, CYP2C19, CYP2D6, CYP2E1, CYP3A5, CYREN, CYTIP, DAPK1, DAXX, DBN1, DCC, DCTN4, DDIT3, DDX3X, DEFA1, DEFA1B, DEFA3, DEFA5, DEFB1, DEFB103A, DEFB103B,
DEFB104A, DEFB4A, DERL2, DGAT1, DGKA, DGKZ, DGUOK, DHCR24, DHRS9, DHX58, DICER1, DKK1, DMBT1, DNAJB1, DNAJB6, DNAJC3, DNM1L, DNM2, DNMT1, DNMT3A, DNMT3B, DPP4, DRD3, DUOX1, DUOX2,
DUSP1, DYNLT1, DYNLT3, E2F1, EBI3, ECI1, EDN1, EEF1A1, EFNB2, EGF, EGFR, EIF2A, EIF2AK2, EIF2AK3, EIF2AK4, EIF2S1, EIF4E, EIF4EBP1, EIF4G1, EIF5B, ELANE, EMD, EMP2, ENG, ENO1,
ENPP2, EOMES, EPHA2, EPOR, EPS15, ERAP1, ERAP2, ERBB2, ERCC2, ERCC3, ERCC4, ERN1, ERVW-1, ESR1, ESR2, EXOC6, EZR, F10, F12, F2R, F2RL1, F3, F9, FADD, FAP,
FAS, FASLG, FASN, FCAR, FCER2, FCGR1A, FCGR2A, FCGR2B, FCGR3A, FCN1, FCN2, FDFT1, FEZ1, FFAR2, FGA, FGD4, FGF2, FGFR2, FHIT, FHL2, FKBP5, FLG, FLNA, FLT3LG, FLVCR1,
FOS, FOXA2, FOXM1, FOXO1, FOXO3, FOXP3, FOXP4, FPR2, FREM1, FST, FTH1, FTL, FUCA1, FURIN, FUT2, FUT3, FUT9, FYB1, FYN, G3BP1, G3BP2, G6PD, GAB1, GAB2, GAB3,
GAPDH, GAST, GATA2, GATA3, GATA4, GATA5, GBF1, GBP1, GBP5, GEMIN2, GFAP, GHRL, GJA1, GJA4, GJB2, GKN1, GLB1, GLI1, GLMN, GLS, GNLY, GPATCH1, GPC3, GPR15, GPR183,
GPT, GPX3, GRK2, GSK3B, GSN, GSTA4, GSTM1, GSTP1, GSTT1, GYPB, GYPC, GZMA, GZMB, H2AX, H2BC21, H3-4, H4C14, HAMP, HAVCR1, HAVCR2, HCK, HDAC1, HDAC2, HDAC3, HDAC6,
HEXA, HEXB, HFE, HGF, HIF1A, HIPK2, HLA-A, HLA-B, HLA-C, HLA-DPA1, HLA-DPB1, HLA-DQA1, HLA-DQB1, HLA-DRB1, HLA-DRB5, HLA-E, HLA-G, HMGB1, HMGCR, HMOX1, HNRNPA1, HNRNPH1, HNRNPK, HNRNPUL1, HOXB4,
HP, HPR, HRAS, HRH2, HS3ST2, HSP90AA1, HSP90B1, HSPA1A, HSPA4, HSPA5, HSPA8, HSPB1, HSPD1, HTR2A, HTR2B, HTR2C, HTRA1, HTRA2, ICAM1, ICAM3, ICOS, ID1, IDE, IDH1, IDO1,
IER3, IFI16, IFIH1, IFIT1, IFIT2, IFIT3, IFITM1, IFITM2, IFITM3, IFN1@, IFNA1, IFNA2, IFNA4, IFNAR1, IFNAR2, IFNB1, IFNG, IFNGR1, IFNGR2, IFNL1, IFNL2, IFNL3, IFNL4, IFNLR1, IGF1,
IGF2, IGFBP6, IGH, IGSF8, IKBKB, IKBKE, IKBKG, IKZF2, IL10, IL10RA, IL10RB, IL12A, IL12B, IL12RB1, IL12RB2, IL13, IL15, IL16, IL17A, IL17F, IL18, IL18R1, IL19, IL1A, IL1B,
IL1R1, IL1R2, IL1RAP, IL1RN, IL2, IL20, IL21, IL21R, IL22, IL23A, IL23R, IL26, IL27, IL2RA, IL2RG, IL32, IL33, IL33R, IL34, IL4, IL4R, IL5, IL6, IL6ST, IL7,
IL7R, IL9, ILF2, ILF3, INHBA, INPP5D, INS, IPO7, IRAK1, IRAK3, IRAK4, IRF1, IRF3, IRF4, IRF7, IRF8, IRF9, IRGM, IRS1, IRS2, IRS4, IRX1, ISG15, ISG20, ITGA2,
ITGA2B, ITGA4, ITGA5, ITGA6, ITGAE, ITGAM, ITGAV, ITGAX, ITGB1, ITGB2, ITGB3, ITGB4, ITGB5, ITGB7, ITK, ITPA, IVL, JAK1, JUN, KDR, KEAP1, KHDRBS1, KHSRP, KIF1A, KIF1B,
KIF5B, KIF7, KIR2DL1, KIR2DL2, KIR2DL3, KIR2DS1, KIR2DS3, KIR2DS4, KIR3DL1, KIR3DS1, KITLG, KLF2, KLF6, KLK1, KLK3, KLRC1, KLRC2, KLRD1, KLRG1, KLRK1, KMT2A, KNG1, KPNA2, KPNB1, KRAS,
KRT1, KRT10, KRT14, KRT16, KRT4, KRT8, LACRT, LAMA5, LAMP1, LAMP3, LAT2, LBP, LCK, LCN2, LCP2, LDLR, LEP, LEPR, LGALS1, LGALS3, LGALS3BP, LGALS7, LGALS8, LGALS9, LGR5,
LILRB1, LILRB2, LILRB4, LIMK1, LMAN1, LPL, LPO, LRP1, LRP6, LRRC15, LSM14A, LTA, LTF, LY96, LYZ, M6PR, MAN1A1, MAP1LC3A, MAP2K4, MAP3K5, MAPK1, MAPK14, MAPK3, MAPK8, MAPKAPK2,
MAPT, MARCO, MARVELD2, MASP2, MAVS, MBL2, MCAM, MCL1, MCM2, MDM2, MECP2, MEFV, MEST, MET, MFN2, MGA, MGMT, MICA, MICB, MIF, MIR1-1, MIR106B, MIR122, MIR124-1, MIR124-2,
MIR124-3, MIR125A, MIR126, MIR130A, MIR132, MIR141, MIR143, MIR145, MIR146A, MIR155, MIR17HG, MIR192, MIR199A1, MIR200B, MIR21, MIR212, MIR217, MIR219A1, MIR221, MIR223, MIR26A1, MIR29A, MIR29C, MIR34A, MIR370,
MIR371A, MIR372, MIR373, MIR4276, MIR429, MIR449A, MIR758, MIR92A1, MIR98, MIRLET7A1, MIRLET7B, MIRLET7I, MKI67, MLH1, MLXIPL, MMP1, MMP10, MMP2, MMP3, MMP7, MMP8, MMP9, MOG, MPL, MPO,
MR1, MRC1, MRE11, MS4A1, MSI1, MSN, MT1A, MTA1, MTHFR, MTOR, MTTP, MUC1, MUC17, MUC2, MUC4, MUC5AC, MUC6, MX1, MX2, MYC, MYD88, MYH10, MYL1, MYO5A, NAMPT,
NAP1L1, NBN, NCAM1, NCOR2, NCR3, NDUFA13, NECTIN1, NECTIN2, NECTIN4, NEDD8, NEFL, NELL1, NEWENTRY, NFAM1, NFAT5, NFATC3, NFE2L2, NFIB, NFKB1, NFKBIA, NFKBIL1, NGF, NKRF, NKX6-1, NLRC4,
NLRP1, NLRP10, NLRP12, NLRP3, NLRP4, NLRX1, NME1, NMRAL1, NMT1, NOD1, NOD2, NOS1, NOS2, NOS3, NOTCH1, NPC1, NPM1, NPPB, NQO1, NR1D1, NR1H4, NR3C1, NRP1, NRP2, NTRK1,
NTRK3, NUCLEOLIN, NUP153, NUP214, NUP98, NUTM1, NXF1, OAS1, OAS2, OAS3, OCLN, ODC1, OGG1, OPRD1, OPRK1, OPRM1, OSM, OTUB1, P2RX4, P2RX7, PABPC1, PAK1, PANX1, PAPPA, PARD3B,
PARG, PARP1, PAX2, PAX6, PCBP1, PCNA, PCSK9, PDCD1, PDCD1LG2, PDCD4, PDCD6IP, PDGFB, PDGFRA, PDLIM7, PDX1, PDYN, PDZD8, PECAM1, PEPD, PF4, PGA3, PGC, PHB1, PI3, PI4KB,
PIGR, PIK3CA, PIK3CG, PIK3R1, PIK3R2, PILRA, PIP5K1A, PKLR, PLA2G2A, PLA2G4A, PLA2G5, PLAT, PLAU, PLAUR, PLCE1, PLEC, PLG, PLIN1, PLIN3, PLSCR1, PMAIP1, PML, PNPLA3, POMC, PON1,
PON2, POU5F1, PPARA, PPARD, PPARG, PPARGC1A, PPIA, PPM1A, PPP1R13L, PPP3R1, PRAG1, PRDM5, PRF1, PRKCA, PRKCB, PRKCD, PRKCE, PRKCH, PRKCQ, PRKCZ, PRKDC, PRKRA, PRNP, PROC, PROS1,
PSIP1, PSMB8, PSMB9, PSMD7, PSME3, PTBP1, PTEN, PTGER2, PTGS1, PTGS2, PTH1R, PTHLH, PTK2, PTN, PTPN11, PTPN22, PTPN6, PTPRC, PTTG1, PTX3, PURA, PVR, PXN, PYCARD, QKI,
RAB27A, RAB4A, RAB5A, RAB6A, RAB7A, RAB8A, RAC1, RACK1, RAD50, RAD51, RAE1, RAET1E, RAF1, RAG1, RALA, RANBP3, RAPGEF3, RASSF1, RB1, RBBP8, RBP4, RBPJ, RCOR1, RDX, RELA,
REXO1L1P, RHOA, RHOG, RHOU, RICTOR, RIGI, RIPK1, RIPK2, RNASE7, RNASEH2B, RNASEL, RNF125, RNF2, RNF216, ROCK1, RORC, RPA2, RPS6KB1, RPTOR, RSAD2, RTRAF, RUBCN, RUNX3, RXRA, RYR1,
S100A10, S100A8, S100A9, SAA1, SAMD9, SAMHD1, SAT2, SATB1, SCARB1, SCARB2, SCGB1A1, SCNN1A, SCNN1B, SCNN1G, SCRIB, SDC1, SELE, SELL, SELP, SELPLG, SEMG1, SEMG2, SEPTIN7, SERPINA1, SERPINB2,
SERPINB3, SERPINB9, SERPINE1, SERPING1, SET, SETD1A, SETD7, SFTPA1, SFTPA2, SFTPB, SFTPC, SFTPD, SH2D1A, SH3KBP1, SHH, SIAH1, SIGLEC1, SIGLEC14, SIGLEC5, SIGLEC7, SIGMAR1, SIRT1, SIRT2, SKI, SLAMF1,
SLC10A1, SLC10A2, SLC11A1, SLC16A1, SLC25A4, SLC28A1, SLC28A2, SLC28A3, SLC29A1, SLC29A2, SLC2A1, SLC2A2, SLC39A2, SLC3A2, SLC40A1, SLC4A1, SLC6A4, SLC7A5, SLPI, SMAD2, SMAD3, SMAD4, SMAD5, SMARCB1, SMN1,
SMPD1, SNAI1, SNX17, SOCS1, SOCS2, SOCS3, SOCS4, SOCS5, SOD1, SOD2, SOD3, SOST, SP1, SP100, SP110, SP140, SPDEF, SPHK1, SPI1, SPP1, SPRED1, SPRY2, SQSTM1, SRC, SREBF1,
SRPK1, SRPK2, SSB, SSTR1, SSTR3, ST3GAL4, STAT1, STAT3, STAT4, STAT5A, STAT6, STAU1, STAU2, STIM1, STING1, STMN1, SWAP70, SYK, TAC1, TANK, TAP1, TAP2, TAPBP, TAS2R38, TBK1,
TBKBP1, TBP, TBX21, TERT, TFDP1, TFF2, TFRC, TG, TGFA, TGFB1, TGFB2, TGM2, THBD, THBS1, THBS2, THOC1, THY1, TIA1, TIAL1, TICAM1, TIGIT, TIMM17B, TIMP1, TLN1, TLR1,
TLR10, TLR2, TLR3, TLR4, TLR5, TLR6, TLR7, TLR8, TLR9, TMED1, TMPRSS2, TNF, TNFAIP3, TNFAIP6, TNFRSF10A, TNFRSF10B, TNFRSF10D, TNFRSF11A, TNFRSF11B, TNFRSF14, TNFRSF18, TNFRSF1A, TNFRSF1B, TNFRSF4, TNFRSF6B,
TNFRSF8, TNFRSF9, TNFSF10, TNFSF11, TNFSF13B, TNKS, TNPO3, TONSL, TOP1, TOPBP1, TP53, TP53AIP1, TP53BP2, TP73, TPCN1, TPCN2, TPO, TRAC, TRAF2, TRAF3, TRAF5, TRAF6, TRD, TRDMT1, TREM1,
TREX1, TRG, TRIB3, TRIM14, TRIM21, TRIM22, TRIM23, TRIM25, TRIM27, TRIM33, TRIM38, TRIM5, TRIM56, TRPA1, TRPM8, TRPV1, TSG101, TSLP, TXN, TYK2, TYMS, UBC, UBE2D1, UBE2L3, UBE3A,
UBXN1, ULBP2, UNG, USP15, USP7, VCAM1, VCL, VCP, VDAC2, VDR, VEGFA, VIM, VIPR1, VLDLR, VPS4B, VWF, WNT2B, WNT9B, WT1, WWOX, XAF1, XBP1, XDH, XIAP, XPR1,
XRCC1, YWHAB, YWHAQ, YWHAZ, ZAP70, ZC3H12A, ZC3H7B, ZFP36, ZNF175
